snRNP binding
Gallus gallus, Gene Ontology annotations

Binding to a small nuclear ribonucleoprotein particle.

Identifier: GO:0070990
Parent terms: is a ribonucleoprotein complex binding
Child terms with annotated genes: U1 snRNP binding (1); U2 snRNP binding (1)
Aspect: molecular function
Evidence codes: IBA biological aspect of ancestor

Genes annotated directly (2):
- SNRPN (small nuclear ribonucleoprotein polypeptide N): enables, IBA
- A0A8V0YUS2: enables, IBA

Further genes annotated to more specific terms (2):
- RBM23 (RNA binding motif protein 23)
- STRAP (serine/threonine kinase receptor associated protein)
